# enterocele

Organism: Mus musculus
Source: Alliance of Genome Resources disease annotations
Evidence codes: IEA electronic annotation

A prolapse of female genital organ that is characterized by the descent of a peritoneal sac containing small bowel into the rectovagnial space causing a bulge in the posterior vaginal wall.

Associated genes (9):
- Aldh18a1 (aldehyde dehydrogenase 18 family, member A1): implicated via orthology, IEA based on ALDH18A1 (Hsa)
- Col1a1 (collagen, type I, alpha 1): implicated via orthology, IEA based on Col1a1 (Rno)
- Myod1 (myogenic differentiation 1): marker via orthology, IEA based on Myod1 (Rno)
- Tgfb1 (transforming growth factor, beta 1): marker via orthology, IEA based on Tgfb1 (Rno)
- Rxra (retinoid X receptor alpha): marker via orthology, IEA based on Rxra (Rno)
- Col3a1 (collagen, type III, alpha 1): implicated via orthology, IEA based on Col3a1 (Rno)
- Nkx2-1 (NK2 homeobox 1): marker via orthology, IEA based on Nkx2-1 (Rno)
- Pax3 (paired box 3): marker via orthology, IEA based on Pax3 (Rno)
- Nos3 (nitric oxide synthase 3, endothelial cell): marker via orthology, IEA based on Nos3 (Rno)

Further genes annotated to more specific terms (74):
Ace, Add1, Agtr2, Aldh1a2, Alx4, Atp7a, b2b1528Clo, Bmp4, Cbl, Cc2d2a, Cep290, Dll3, Eln, Ep300, Frem1, Gata4, Gata6, Gon7, Hmgn2, hpld, Htr2a, Igf1, Igf1r, Igf2, Igfbp3,
Igfbp5, Kif14, Kif7, Kit, Lage3, Lcn2, Lrp1, Lrp2, Mks1, Msx2, Myrf, Ndst1, Nos2, Notch3, Nr2f2, Nup107, Nup133, Osgep, Pdgfra, Pitx2, Pls3, Ptger1, Ptgir, Rpgrip1l, Scnn1a,
Scnn1b, Sftpa1, Sftpb, Slc6a4, Slit2, Slit3, Sod1, Sod2, Sox7, Tmem107, Tmem216, Tmem67, Tnf, Tprkb, Trp53rka, Trp53rkb, Vangl1, Vegfa, Wdr4, Wdr73, Wt1, Yrdc, Zbtb16, Zfpm2

Identifier: DOID:1283
Synonyms: hernia; hernias
Parent terms: is a prolapse of female genital organ; is a rectal disease; is a Anatomical Pathological Conditions
Child terms with annotated genes: meningocele (4); Encephalocele (10); Abdominal Hernia (7); Diaphragmatic Hernia (56)
